# DLG1-AS1

Organism: Homo sapiens
Source: Enrichr library lncHUB lncRNA Co-Expression
Set type: genes whose expression correlates most with the named gene across public RNA-seq samples
Resource: https://amp.pharm.mssm.edu/lnchub/

Genes (100):
FZD6, CAPN1, BICD2, JMJD7, KRT6A, EIF4G1, PPP1R2B, DENND2C, SACK1C, RNF168, PCYT1A, TMEM40, S100A16, ARHGEF35, IL20RB, PITX1, TMEM41A, FBXO45, CLCA2, PGLYRP3, CDC42BPG, SFN, CSTA, GLTP, NAA50,
ZNF185, MAPK6, NIBAN2, WDR53, PPL, FYTTD1, GBP6, F11R, NECTIN1, PDCD10, MEAK7, LSG1, PIGX, NFE2L2, RIPK4, FAT2, IPPK, PSMD2, S100A11, AMMECR1, IRF6, TACSTD2, PAK6, TRIM29, FHIP1A,
PKP1, REEP4, LAD1, TMPRSS11D, SACK1G, ZDHHC5, PKP3, ZNF750, IL1RN, ATP1B3, SACK1B, RAB10, CERS3, TP63, SACK1F, USH1G, OPA1, SERPINB13, DSG3, CRYBG2, TTC22, ADH7, XXYLT1, PRRG4, KRT5,
TRIM7, ULBP2, TRIM16, DSP, SLC49A4, GJB5, SH3RF2, BUB1B-PAK6, TMPRSS11F, KDF1, EVPL, ACTL6A, DSC3, PERP, ARHGEF5, DLG1, ULBP3, CSTB, CDCP1, SERPINB5, GPR87, JUP, GJB3, RAET1L, TMEM154
